# negative regulation of miRNA transcription

Organism: Bos taurus
Source: Gene Ontology annotations
Aspect: biological process
Evidence codes: IEA electronic annotation

Any process that stops, prevents or reduces the frequency, rate or extent of microRNA (miRNA) gene transcription.

Genes annotated directly: involved in, IEA (14):
ESR1 TWIST1 NCOR1 HIF1A ZNF512B PPARD SRF TGFB1 SOX9 YY1 SMAD3 NFATC3 BMP4 RELA

Identifier: GO:1902894
Synonyms: down regulation of pri-miRNA transcription from RNA polymerase II promoter; down-regulation of pri-miRNA transcription from RNA polymerase II promoter; downregulation of pri-miRNA transcription from RNA polymerase II promoter; negative regulation of microRNA gene transcription; negative regulation of miRNA gene transcription; negative regulation of pri-miRNA transcription by RNA polymerase II
Parent terms: is a negative regulation of DNA-templated transcription; is a regulation of miRNA transcription; is a negative regulation of miRNA metabolic process
Regulates: negatively regulates miRNA transcription
